succinyl-CoA biosynthetic process
Canis lupus familiaris, Gene Ontology annotations

The chemical reactions and pathways resulting in the formation of succinyl-CoA.

Identifier: GO:1901290
Synonyms: succinyl-CoA anabolism; succinyl-CoA biosynthesis; succinyl-CoA formation; succinyl-CoA synthesis
Parent terms: is a succinyl-CoA metabolic process; is a acyl-CoA biosynthetic process
Child terms with annotated genes: 2-oxoglutarate decarboxylation to succinyl-CoA (3)
Aspect: biological process
Evidence codes: IEA electronic annotation

Genes annotated directly (2):
- MMUT (methylmalonyl-CoA mutase): involved in, IEA
- PCCA (propionyl-CoA carboxylase subunit alpha): involved in, IEA

Further genes annotated to more specific terms (3):
- DLST (dihydrolipoamide S-succinyltransferase)
- DLD (dihydrolipoamide dehydrogenase)
- OGDH (oxoglutarate dehydrogenase)
